Organism: Homo sapiens
Source: ChEA3 tissue library, heart
Content: genes co-expressed with the factor in samples of this tissue

Co-expressed genes (300):
EXOC3L1 B3GNT8 SH2D3C RASIP1 FAM110D C1QTNF5 CCDC85B ATG4D TFEB ZNF358 COMTD1 RILP KANK3 HSPB2-C11orf52 HSF1 MRPL23 SSNA1 EGFL7 RAMP2 PRADC1 ESAM BORCS6 ADORA2A A4GALT DOK7
MRPL41 SOX18 REX1BD CASKIN2 FBRSL1 ICAM2 MRPL12 ST6GALNAC4 ATP5F1D MAP1LC3A MAF1 MCRIP1 THEM6 ENKD1 PWWP2B LIMS2 PSMB10 SGTA VPS28 HSPB1 GTPBP6 SIGIRR SCARF1 FASTK CIAO3
MRPL2 MBD3 FAM89B SPSB3 PPP1R3G ZNF524 GSDMD HSPB2 ENDOG SLX9 HIGD2A ZNF768 NAA38 AURKAIP1 FASTKD4 NOSIP VEGFB NDUFA11 CLTB ZNF865 MIGA2 CIAO2B FBXL15 MFNG FBXW5
CLEC3B RNF208 SCAND1 DYNC2I2 MZT2B MRPL27 HSPBP1 CDKN2D NDUFB11 NUDT16L1 RABEP2 PPP1R12C FLOT1 ZBTB17 RGS3 ANTKMT TLE2 USF2 TIMM44 SF3B5 TMEM204 AIP CCND3 AVPR2 TMEM109
DOHH MCRIP2 C8orf82 GYPC NDUFB7 MPND RPP25L DGCR6L DCXR TP53I13 FIZ1 ECI1 PAM16 TSSC4 PIN1 HSPA12B ANKRD9 C16orf86 AL513523.1 AL513523.2 UBALD1 INAFM1 STX10 CCDC107 SELENOW
SRPK3 NDUFS8 NDUFA13 CHCHD10 BOLA1 USE1 FXYD1 MCRS1 NDUFS5 HYAL2 MRPS18A DLL4 CDK2AP2 GPBAR1 LRRC20 ARHGAP4 HACL2 PTGES2 HPCAL1 PTPRCAP MARCHF2 CARD10 UCK1 NECAB3 MCAT
MRPL38 PNMT GJA4 SNRNP25 NDUFAF3 SLC2A4RG ATP5MC1 HRAS ECSIT NRTN PLPP7 ACADS PHETA1 ECHDC3 NINJ1 PSMC3 TLE5 BCL7B TAFAZZIN CRIP2 FAM3A CTDSP1 UBL4A URM1 SLC66A2
DMAC2 MRPS24 ZFP36L2 RAMP1 EEFSEC RASGRP2 SHARPIN ABHD17A LAMTOR4 GADD45G SRF THAP4 CUEDC1 ST3GAL4 POLR2J SDR39U1 ENTPD6 PKN3 RPS19BP1 GIT1 MARCHF9 CDKN2C VAMP5 SLC39A3 ELP5
ESRRA AGPAT2 DDAH2 BTBD6 PMPCA ADAM15 CLDN5 ABI3 NDUFA7 USF1 TUSC2 GADD45GIP1 DUSP26 RGL2 ACAP3 NRROS RASD1 HDAC11 MAPK11 RAB11B CLPP NR1H2 POMC CIDEB NDUFB8
COA3 SLC25A11 PPIF INTS15 ERCC1 PDGFB PIM3 FBXW4 POLR2I MRPL28 FES NHERF2 PROB1 ZNF787 EFNA1 CENPB DPP7 TPRN GAS2L1 AC255361.1 MCAM NME3 MUS81 RHOB R3HCC1
MSRA EEF1A2 COX4I1 JUND ALKBH7 RNASEH2C PPP2R3B CYC1 INPP5K MRPS12 PRR14 UQCRQ RANGRF IL17RC ROBO4 CHLSN IFRD2 HINT2 ZNF784 ST3GAL3 PACSIN3 TMEM205 TOMM40L TNFSF12 NDUFB2
RHOD B3GALT4 CLEC14A CPTP NDUFS7 NDUFAF8 PCBP4 ANAPC15 PAXX BAD MRPL54 SIVA1 DMPK TSPAN9 UCKL1 CCDC106 ACTR1B VPS4A TCF15 INTS11 COX6B1 HES4 THRA BCL6B NDUFA8

Transcription factor: LYL1 (LYL1 basic helix-loop-helix family member)
